Organism: Candidozyma auris
Source: Gene Ontology annotations
Aspect: biological process
Evidence codes: IEA electronic annotation

Genes annotated directly (1):
- B9J08_003632: acts upstream of or within, IEA

GO term: pyruvate biosynthetic process
The chemical reactions and pathways resulting in the formation of pyruvate, 2-oxopropanoate.
Identifier: GO:0042866
Synonyms: pyruvate anabolism; pyruvate biosynthesis; pyruvate formation; pyruvate synthesis
Parent terms: is a pyruvate metabolic process; is a monocarboxylic acid biosynthetic process
